Lycium chinense: curated Gene Ontology annotations
Source: UniProt-GOA
Evidence codes: TAS traceable author statement

electron transfer activity (molecular function, GO:0009055)
- P83523 (Ferredoxin): enables, TAS PMID:12392097

ferrous iron binding (molecular function, GO:0008198)
- P83523: enables, TAS PMID:12392097

ferredoxin metabolic process (biological process, GO:0006124)
- P83523: involved in, TAS PMID:12392097

chloroplast (cellular component, GO:0009507)
- P83523: located in, TAS PMID:12392097
